# BRWD1 (bromodomain and WD repeat domain containing 1)

Organism: Homo sapiens
Source: RegNetwork

Targets (1):
- SMARCA4 (SWI/SNF related BAF chromatin remodeling complex subunit ATPase 4)
